# SCN1A-AS1

Organism: Homo sapiens
Source: Enrichr library lncHUB lncRNA Co-Expression
Set type: genes whose expression correlates most with the named gene across public RNA-seq samples
Resource: https://amp.pharm.mssm.edu/lnchub/

Genes (100):
ABCA13 ABCC1 ABCC5 ACAP2 ADAM17 ADAM23 ADD2 ADGRB3 ADH7 AKR1C1 AKR1C2 AKR1C3 ALDH3A1 ALS2 ANKUB1 APC ATP2B1 CAMSAP2 CCDC88A CEP97 CLASP1 CLDN20 CYP4F11 CYP4F3 DCC
DHX36 DIP2B DIRAS2 DOK6 EHBP1 FAM131A FAM171B FAM219A GCLC GCLM GPC1 IDS JAKMIP2 JAKMIP3 KIAA0319 KIDINS220 LNPK LRP12 LRRC4 LRRTM2 MAFG MAP1A MAP1B MAP2 MARK1
ME1 MLLT11 MTCL3 NAV1 NFE2L2 NKAIN2 NRCAM NXPE3 OLFM1 PCYT1A PGAP1 PGAP4 PGD PLEKHM3 PNMA2 PRKCE RAB6B RIT1 SCN1A SCN2A SCN3A SCN9A SCRN3 SELENOI SFXN1
SLC35G1 SLC7A11 SLC9A6 SOX2 SOX21 SPAST SRXN1 STOX2 SV2A SYNJ1 TCF4 TMOD2 TMTC3 TP63 TRIM16L TSPAN7 TTBK2 TTC21B UBXN7 UNC80 WASF1 WDR17 YEATS2 YWHAG ZNF25
